purine-containing compound biosynthetic process
Homo sapiens, miEAA, miRPathDB GO Biological process mature

microRNAs (11):
- hsa-let-7b-5p
- hsa-miR-10a-5p
- hsa-miR-125b-5p
- hsa-miR-1301-3p
- hsa-miR-3177-3p
- hsa-miR-324-3p
- hsa-miR-324-5p
- hsa-miR-422a
- hsa-miR-4714-5p
- hsa-miR-7114-5p
- hsa-miR-744-5p
